germ-line stem cell division (GO:0042078)
Danio rerio, FishEnrichr library GO Biological Process GeneRIF

Set type: genes linked to the term through PubMed papers that mention both

Genes (9):
- 192346
- amh (anti-Mullerian hormone)
- dmrt1 (doublesex and mab-3 related transcription factor 1)
- folr (folate receptor)
- igf3 (insulin-like growth factor 3)
- klf17 (KLF transcription factor 17)
- klf2a (KLF transcription factor 2a)
- klf2b (KLF transcription factor 2b)
- pou5f3 (POU domain, class 5, transcription factor 3)
